Organism: Homo sapiens
Source: miEAA, NPInter mature

microRNAs (34):
hsa-miR-199b-3p hsa-miR-542-3p hsa-miR-582-3p hsa-miR-150-3p hsa-miR-670-3p hsa-miR-122-3p hsa-miR-3192-5p hsa-miR-23c hsa-miR-548l hsa-miR-377-3p hsa-miR-663a hsa-miR-4300 hsa-miR-3129-5p hsa-miR-920 hsa-miR-92a-2-5p hsa-miR-23a-3p hsa-miR-501-3p hsa-miR-491-3p hsa-miR-199a-3p hsa-miR-4293 hsa-miR-147b-3p hsa-miR-3153 hsa-miR-130a-3p hsa-miR-1908-5p hsa-miR-205-3p
hsa-miR-769-3p hsa-miR-520f-3p hsa-miR-101-3p hsa-miR-4271 hsa-miR-23b-3p hsa-miR-556-3p hsa-miR-140-3p hsa-miR-550a-5p hsa-miR-129-2-3p

microRNA set: CMIP
